# polyol transmembrane transport

Organism: Mus musculus
Source: Gene Ontology annotations
Aspect: biological process
Evidence codes: ISO sequence orthology; ISS sequence or structural similarity

The directed movement of polyols, any polyhydric alcohol, across a membrane.

Genes annotated directly (2):
- Aqp9 (aquaporin 9): involved in, ISS; ISO
- Aqp3 (aquaporin 3): involved in, ISO

Further genes annotated to more specific terms (6):
- Aqp1 (aquaporin 1)
- Aqp11 (aquaporin 11)
- Aqp2 (aquaporin 2)
- Aqp7 (aquaporin 7)
- Slc26a6 (solute carrier family 26, member 6)
- Tmem245 (transmembrane protein 245)

Identifier: GO:0015791
Parent terms: is a organic hydroxy compound transport; is a transmembrane transport
Child terms with annotated genes: glycerol transmembrane transport (6); mannitol transmembrane transport (1); autoinducer AI-2 transmembrane transport (1)
